# SWI/SNF complex

Organism: Candida dubliniensis CD36
Source: Gene Ontology annotations
Aspect: cellular component
Evidence codes: IEA electronic annotation

A SWI/SNF-type complex that contains 8 to 14 proteins, including both conserved (core) and nonconserved components; contains the ATPase product of the yeast SNF2 or mammalian SMARCA4/BAF190A/BRG1 gene, or an ortholog thereof.

Genes annotated directly (2):
- CD36_13210 (uncharacterized protein): part of, IEA
- CD36_05450 (uncharacterized protein): part of, IEA

Identifier: GO:0016514
Synonyms: SWI-SNF complex
Parent terms: is a SWI/SNF superfamily-type complex
